Organism: Saccharomyces cerevisiae S288C
Source: Alliance of Genome Resources disease annotations
Evidence codes: IEA electronic annotation

Associated genes (1):
- SPT14 (phosphatidylinositol N-acetylglucosaminyltransferase SPT14): implicated via orthology, IEA based on PIG-A (Dme), PIGA (Hsa)

Disease: multiple congenital anomalies-hypotonia-seizures syndrome 2
A multiple congenital anomalies-hypotonia-seizures syndrome that is characterized by X-linked recessive inheritance of dysmorphic features, neonatal hypotonia, myoclonic seizures and variable abnormalities involving the central nervous, cardiac, and urinary systems that has material basis in mutation in the PIGA gene on chromosome Xp22.
Identifier: DOID:0080139
Synonyms: DEE20; developmental and epileptic encephalopathy 20; early infantile epileptic encephalopathy 20; EIEE20; glycosylphosphatidylinositol biosynthesis defect 4; GPIBD4
Parent terms: is a early infantile epileptic encephalopathy; is a X-linked recessive disease; is a multiple congenital anomalies-hypotonia-seizures syndrome; is a developmental and epileptic encephalopathy
